GO term: dendritic growth cone
Species: Rattus norvegicus
Database: Gene Ontology annotations
Description: The migrating motile tip of a growing nerve cell dendrite.
Identifier: GO:0044294
Synonyms: dendrite growth cone
Parent terms: is a growth cone; is a dendrite terminus
Aspect: cellular component
Evidence codes: IBA biological aspect of ancestor; IDA direct assay; IEA electronic annotation; ISO sequence orthology

Genes annotated directly (12):
- Hsp90ab1 (heat shock protein 90 alpha family class B member 1): located in, ISO
- Rtn4 (reticulon 4): located in, ISO
- Cyfip1 (cytoplasmic FMR1 interacting protein 1): located in, IDA PMID:16260607
- Cobl (cordon-bleu WH2 repeat protein): is active in, IBA | located in, ISO
- Map2 (microtubule-associated protein 2): located in, IDA (part of hippocampal pyramidal neuron; part of apical dendrite) PMID:3517689
- L1cam (L1 cell adhesion molecule): located in, IDA PMID:15355311
- Hsp90aa1 (heat shock protein 90 alpha family class A member 1): located in, IEA; ISO
- Mapk8ip1 (mitogen-activated protein kinase 8 interacting protein 1): located in, IDA PMID:10712642
- Ptch1 (patched 1): located in, IDA PMID:21618238
- Smo (smoothened, frizzled class receptor): located in, IDA PMID:21618238
- Taok2 (TAO kinase 2): located in, ISO
- Src (SRC proto-oncogene, non-receptor tyrosine kinase): located in, IDA PMID:2462872
